Organism: Homo sapiens
Source: miEAA, miRTarBase mature

microRNAs (35):
hsa-miR-1226-3p, hsa-miR-149-3p, hsa-miR-26b-5p, hsa-miR-3126-5p, hsa-miR-3173-3p, hsa-miR-3175, hsa-miR-4510, hsa-miR-4716-3p, hsa-miR-4723-5p, hsa-miR-4728-5p, hsa-miR-4731-3p, hsa-miR-4779, hsa-miR-4789-5p, hsa-miR-4801, hsa-miR-548as-3p, hsa-miR-5698, hsa-miR-6127, hsa-miR-6129, hsa-miR-6130, hsa-miR-6133, hsa-miR-6734-5p, hsa-miR-6760-5p, hsa-miR-6785-5p, hsa-miR-6794-5p, hsa-miR-6825-5p,
hsa-miR-6834-5p, hsa-miR-6870-5p, hsa-miR-6875-5p, hsa-miR-6878-5p, hsa-miR-6883-5p, hsa-miR-6891-5p, hsa-miR-7111-5p, hsa-miR-8064, hsa-miR-8485, hsa-miR-92a-3p

microRNA set: NDUFA5
